Organism: Homo sapiens
Source: ChEA3 tissue library, breast
Content: genes co-expressed with the factor in samples of this tissue

Co-expressed genes (300):
SIGLEC10, PRDM5, RP11-52B19.10, GOLGA2P11, NXNL2, LA16C-431H6.6, AC010886.2, PNLIPRP1, LGI1, SGSM1, RP11-209M4.1, HLA-DPB2, C10orf143, SLC24A4, WASHC2EP, KLF2P4, NLRP11, ASB18, MMS22L, MAS1, CTD-2501B8.1, ZNF492, DHODH, ST6GAL2, WBP2NL,
HOATZ, TIAM2, DACT3, GRAMD4P7, IFT56, DNAL1, RAX2, DNM1P46, CXorf38, SAMD3, DNAJC5B, AC110926.4, IL21R, LPO, CRYBB2P1, GABRA4, PCDHGA8, OLA1P3, CDH8, EIF3EP2, ZFP82, DGKB, FAM197Y9, BRAF, RP11-296E7.1,
RPL23AP35, KLRD1, RP11-111M22.2, NPAP1, MKRN3, OR6K1P, ATP7A, PCDHA4, NDUFB4P2, CACNG8, HMGB1P25, RP3-393P12.1, KIAA0513, RAD51D, FAR2P3, TRGC2, CA5A, CACNB4, HNRNPCL1, RP1-59B16.1, MTO1, RP11-474L11.5, RPS26P34, ZNF669, ZNF92P2,
DNAI4, TMEM116, MRPL53P1, TRIM51DP, CCDC136, RPS15AP32, SERPINI2, TRIM51G, AC003045.1, ADH7, RP11-324J13.3, GTF2F2P2, FNDC8, CCDC30, RP11-149F8.3, FGF13, RP11-403N16.5, BCL2, COX6B1P5, TYW5, CFAP97D1, PPP5D1P, SLC25A34, HLA-DRB7, MCF2L2,
AC007279.2, RP11-119H12.3, ARHGAP10, TMBIM7P, ZNF891, RPS10P20, ABRAXAS1, C4BPB, RP11-296P7.4, SPATA6, PAPOLG, TOGARAM2, AP4S1, RP11-288G3.3, ZNF8, GUSBP3, RPLP0P2, AC016712.1, IGLVVI-22-1, TCEANC2, GALR1, RPS6KA5, RP11-483G21.3, HNRNPCP8, NOS1,
SEC14L6, BCRP7, FASLG, HELB, ZNF850, OR7D2, PDE12, ZNF383, ZNF567, YBX1P3, AGGF1P3, CSPG4P12, LRRC57, RP11-548H18.2, ANKRD44, IGHVII-23-1, HYKK, IDO2, CTC-281F24.3, ANKLE1, YBX1P1, RP11-169L17.3, SMIM11B, RPS24P6, ZNF674,
RP11-809N15.3, CYB5R5, RPS4XP9, THAP6, MORN3, CHRNA7, ZNF283, ONECUT3, ATP5MGP2, ZNF568, LGALS9DP, TMEM236, ZNF429, IFT38, DNAJC24, C20orf144, CCDC162P, BRAFP1, FAM153B, NSUN4, ZNF225, ZNF793, TVP23C, RP11-308D16.2, ZNF445,
CFAP92, SLC6A16, KCTD19, INTU, NUTM2G, ELL, ZNF430, ZNF826P, MYL12BP3, HINFP, TMEM130, CCDC125, AGO3, PUS1, KIR3DX1, ZNF519, ZNF556, CYB5R4, SAG, METTL6, ZNF875, DMAC2L, RPS26P47, ZKSCAN3, ZNF726,
SCN3B, ZNF99, CATSPERG, YBX1P6, MBD5, ACOT11, YBX1P10, ZNF549, PLCXD1, LCLAT1, SCAI, RP1-296G17.3, RP11-44F14.1, ZNF280D, TMEM192, C2orf92, ZNF506, TTLL13, WSCD1, TMEM266, SPATA2P1, ZSCAN16, CASP16P, PPP1R1C, AC009065.1,
CCNB3P1, EPHA8, ACBD7, CFAP69, RP11-74M13.4, C2orf81, RAB33B, ZNF665, CORIN, AL049794.1, ZNF90P3, ASPA, RP11-401N16.2, SLC35E3, ADGRE2, KCNV1, ZNF345, SLC13A1, ZNF765, ZNF321P, MEIOC, ZNF766, TMC2, GAPDHP39, CRX,
SSX3, AL023806.1, RP11-307A17.2, CTD-3233P19.8, SNX29P2, LRIG2, HNRNPA3P2, CHST6, SMAD2, MYCBPAP, RP11-252A24.2, LRP2BP, CTC-340A15.1, NANOG, SLC7A14, AGBL1, WTIP, SLC25A16, KCNK10, ANKUB1, RP11-760D2.13, CTD-2245F17.3, FBXO48, SLC35D4, UQCRHL,
ATP1A4, SIGLEC8, INSRR, WDPCP, RP11-484L7.2, ZNF716, EFCAB6, RNF125, LHFPL5, ZNF107, SSX13P, PPEF1, SLC4A5, FOXL2NB, ASB3, ALG11, MYLK3, LRRC36, GTF2IP7, MAPKAPK5, SLC51A, DUSP28, TOR1AIP2, RP11-10F11.2, HAP1

Transcription factor: ZNF442 (zinc finger protein 442)
